# Brain - Anterior Cingulate Cortex (BA24) Female 20-29

Organism: Homo sapiens
Source: Enrichr library GTEx Tissues V8 2023
Set type: genes expressed above or below average in a tissue or tissue sample
Resource: https://gtexportal.org/home/

Up-regulated or higher (100):
- FREM3 (FRAS1 related extracellular matrix 3)
- GRIN3A (glutamate ionotropic receptor NMDA type subunit 3A)
- STAU2 (staufen double-stranded RNA binding protein 2)
- GSG1L2 (GSG1 like 2)
- SGTB (small glutamine rich tetratricopeptide repeat co-chaperone beta)
- ERC2 (ELKS/RAB6-interacting/CAST family member 2)
- DOK6 (docking protein 6)
- ATOH7 (atonal bHLH transcription factor 7)
- RAB3C (RAB3C, member RAS oncogene family)
- CALM1 (calmodulin 1)
- PHF24 (PHD finger protein 24)
- SERPINI1 (serpin family I member 1)
- LMO4 (LIM domain only 4)
- PDXP (pyridoxal phosphatase)
- PLPPR5 (phospholipid phosphatase related 5)
- KCTD16 (potassium channel tetramerization domain containing 16)
- PFN2 (profilin 2)
- RGS4 (regulator of G protein signaling 4)
- APC (APC regulator of Wnt signaling pathway)
- SHC3 (SHC adaptor protein 3)
- GDA (guanine deaminase)
- DRD5 (dopamine receptor D5)
- C1QL3 (complement C1q like 3)
- CREG2 (cellular repressor of E1A stimulated genes 2)
- IDS (iduronate 2-sulfatase)
- FGF13 (fibroblast growth factor 13)
- PPP4R4 (protein phosphatase 4 regulatory subunit 4)
- LIMK1 (LIM domain kinase 1)
- STX1A (syntaxin 1A)
- NXPH1 (neurexophilin 1)
- NRSN1 (neurensin 1)
- SMIM17 (small integral membrane protein 17)
- STUM (stum, mechanosensory transduction mediator homolog)
- DEAF1 (DEAF1 transcription factor)
- WSB2 (WD repeat and SOCS box containing 2)
- YWHAH (tyrosine 3-monooxygenase/tryptophan 5-monooxygenase activation protein eta)
- SMIM10L2A (small integral membrane protein 10 like 2A)
- ASIC2 (acid sensing ion channel subunit 2)
- MYO5A (myosin VA)
- CEP15 (centrosomal protein 15)
- C2orf80 (chromosome 2 open reading frame 80)
- OLFM1 (olfactomedin 1)
- KCNC2 (potassium voltage-gated channel subfamily C member 2)
- FAM163B (family with sequence similarity 163 member B)
- SLC17A7 (solute carrier family 17 member 7)
- SHANK1 (SH3 and multiple ankyrin repeat domains 1)
- GAD1 (glutamate decarboxylase 1)
- CALM3 (calmodulin 3)
- HS3ST4 (heparan sulfate-glucosamine 3-sulfotransferase 4)
- DLG2 (discs large MAGUK scaffold protein 2)
- MAP2 (microtubule associated protein 2)
- SLC4A10 (solute carrier family 4 member 10)
- TAGLN3 (transgelin 3)
- HPCAL4 (hippocalcin like 4)
- MPPED1 (metallophosphoesterase domain containing 1)
- SYN2 (synapsin II)
- GAP43 (growth associated protein 43)
- HRK (harakiri, BCL2 interacting protein)
- RAB6B (RAB6B, member RAS oncogene family)
- GRIK1 (glutamate ionotropic receptor kainate type subunit 1)
- DLX1 (distal-less homeobox 1)
- NXPH2 (neurexophilin 2)
- RAPGEF4 (Rap guanine nucleotide exchange factor 4)
- MEIS3 (Meis homeobox 3)
- GABRA3 (gamma-aminobutyric acid type A receptor subunit alpha3)
- MCHR2 (melanin concentrating hormone receptor 2)
- ENC1 (ectodermal-neural cortex 1)
- KCNQ3 (potassium voltage-gated channel subfamily Q member 3)
- SNCA (synuclein alpha)
- NPTXR (neuronal pentraxin receptor)
- MAP1A (microtubule associated protein 1A)
- TTC9B (tetratricopeptide repeat domain 9B)
- GNG3 (G protein subunit gamma 3)
- FAM81A (family with sequence similarity 81 member A)
- CAMK2N1 (calcium/calmodulin dependent protein kinase II inhibitor 1)
- PAK3 (p21 (RAC1) activated kinase 3)
- NAPB (NSF attachment protein beta)
- NEUROD6 (neuronal differentiation 6)
- OSTN (osteocrin)
- DGKZ (diacylglycerol kinase zeta)
- RNF11 (ring finger protein 11)
- NANOS3 (nanos C2HC-type zinc finger 3)
- C11orf87 (chromosome 11 open reading frame 87)
- C1orf216 (chromosome 1 open reading frame 216)
- SNX10 (sorting nexin 10)
- VAMP2 (vesicle associated membrane protein 2)
- PGM2L1 (phosphoglucomutase 2 like 1)
- OR1L1 (olfactory receptor family 1 subfamily L member 1)
- EPHA5 (EPH receptor A5)
- ELAVL2 (ELAV like RNA binding protein 2)
- MLLT11 (MLLT11 transcription factor 7 cofactor)
- MYRIP (myosin VIIA and Rab interacting protein)
- RIMKLA (ribosomal modification protein rimK like family member A)
- PACSIN1 (protein kinase C and casein kinase substrate in neurons 1)
- NAP1L5 (nucleosome assembly protein 1 like 5)
- PTER (phosphotriesterase related)
- SMIM10L2B (small integral membrane protein 10 like 2B)
- GPR26 (G protein-coupled receptor 26)
- STMN2 (stathmin 2)
- FBXO41 (F-box protein 41)
